Organism: Homo sapiens
Source: Harmonizome dataset DisGeNET Gene-Disease Associations
Set type: disease
Association: gene-disease associations curated from genetic association studies
Measurement: genetic association by data aggregation from genome-wide association and other genetic association studies

Genes (36):
MPV17, SMN2, POLG2, CHMP1B, SMN1, PIK3CB, DTYMK, SUCLG1, FBXL4, TFAM, IRS1, POLG, RRM2B, CD44, TRMU, SUCLA2, FXN, TK2, PARP1, TWNK, PPA2, ACO2, SLC25A21, DGKE, MFN2,
HIF1A, OPA1, DGKB, PIK3CA, CS, PIK3CG, CASP3, TOMM20, PIK3CD, DGUOK, VEGFA

Set: Depletion Of Mitochondrial Dna
Link: https://www.disgenet.org/browser/0/1/0/C4021521
